abnormal coat/hair pigmentation
Mus musculus (genes given as human orthologs), Harmonizome dataset MPO Gene-Phenotype Associations

irregular or unusual pigmentation of the hair (Mammalian Phenotype Ontology, MP_0002075)

Link: http://www.informatics.jax.org/searches/Phat.cgi?id=MP:0002075
Set type: phenotype
Association: gene-phenotype associations from phenotyping studies of knockout mice
Measurement: association by various assays depending on phenotype

Genes (146):
MPZL3, HPS5, MC1R, ADAM17, SOX10, PEPD, ERCC2, EDN3, SPAG9, SLC24A5, AP3B1, LMNA, VAC14, EDNRB, KITLG, LMX1A, COP1, HPS3, PTS, BCL2, NSDHL, BRCA1, BTD, RABGGTA, L1CAM,
LIPH, SMOC1, SOX2, RAG1, FZD4, HELLS, SLC30A4, ATP7B, EDARADD, ERP44, TMEM79, ADAMTS20, HPS6, MCM2, GNA11, DRD2, PAX3, COL1A1, GNAQ, ATRN, PRIMPOL, EED, RPL38, USF2, PAH,
EIF3C, HPS1, TBX15, MYO5A, SLC45A2, MBTPS1, FIG4, TYRP1, POMC, KIT, SZT2, SNX5, RPL24, PAX6, CORIN, MITF, UQCRFS1, GATA3, RPS7, ASIP, EDA, MCOLN3, CASR, GLI3, TP53,
MLPH, RAB27A, BLOC1S3, PFAS, EDAR, LYST, RUVBL2, FREM2, MLANA, BLOC1S6, ARCN1, SNAI2, SEMA4C, OSTM1, KRT17, ELOVL3, HTR2C, POLG, GGT1, TRAPPC6A, CISD2, BLOC1S4, LEF1, ZIC2, MKLN1,
PMEL, RECQL4, NTRK1, RLBP1, OCA2, VPS33A, GTF2IRD1, FOXN1, CUX1, ATP7A, PDE3B, MYO10, MYSM1, SEA, HPS4, TYR, RAB38, KIAA1549L, DOCK7, PLXNB2, GPC3, AP3D1, DTNBP1, PXDN, DCT,
MPV17, SLC7A11, OAT, ZEB1, KRT4, CBL, TBX10, RXRA, SOX18, GPR161, ZDHHC21, SRC, SUFU, PER2, CYP19A1, ATR, BLOC1S5, MGRN1, PTCH1, TBX19, PCBD1
